# joint dislocation

Organism: Homo sapiens
Source: Harmonizome dataset HPO Gene-Disease Associations
Set type: phenotype
Association: gene-phenotype associations by mapping disease genes to disease phenotypes
Measurement: association by data aggregation

Displacement or malalignment of joints. (Human Phenotype Ontology, HP_0001373)

Genes (151):
FBN1, COL27A1, EXT1, UBE3B, COL2A1, HDAC8, GNPTAB, GSC, GPC6, NOG, PIEZO2, CREBBP, DHODH, ASXL1, ORC4, POMT2, CHRND, PYCR1, NSDHL, TCTN3, GTF2I, PITX1, KMT2D, ORC6, FGFR3,
RFC2, GP1BB, DYM, DHCR7, DDR2, ELN, UFD1, COL1A1, TGFBR2, SCARF2, ARNT2, EXOSC3, ARID1B, LIMK1, LMX1B, OFD1, MKKS, SHOX, MBTPS2, CHRNA1, COMT, LRP4, WNT5A, SELENON, FLNA,
TBX1, NOTCH2, CHST3, SLC35A3, SOX11, BPNT2, TGFBR1, EIF2AK3, EXT2, C12orf57, ARID1A, ATP6V0A2, B3GALT6, ORC1, ALDH18A1, SMARCE1, COL6A2, ERCC1, TNXB, NIPBL, TBX4, SMC3, SMOC1, IFITM5, GLRA1,
ACTA1, SLC6A5, COL6A3, CLIP2, CHST14, KANSL1, COL6A1, CD96, RAD21, SLC26A2, COL3A1, SF3B4, PRKAR1A, ROR2, KAT6B, RYR1, FIG4, KIF22, EYA1, CHRM3, MYH8, HOXA11, TPM2, SRCAP, ARVCF,
ATP7A, ZNF469, RBM8A, PLOD1, TBL2, BAZ1B, CANT1, GTF2IRD1, B3GAT3, SMARCB1, RECQL4, OCRL, SHROOM4, SKI, COL5A2, COLEC11, SOX9, CDT1, HSPG2, TRPS1, CHRNG, GPHN, COL5A1, SMC1A, CUL7,
WNT7A, XYLT1, PORCN, TBX15, CDC6, MYH3, ADAMTS2, ANKH, TPM3, GLRB, FBN2, HIRA, GJA1, GLI3, RNU4ATAC, COL1A2, FLNB, PUF60, SMARCA4, EIF4A3, ZC4H2, GDF5, EBP, CLCN7, ATR,
THRA

Link: http://compbio.charite.de/hpoweb/showterm?id=HP:0001373
